Organism: Homo sapiens
Source: Enrichr library Jensen COMPARTMENTS
Set type: proteins located in a subcellular compartment
Resource: http://compartments.jensenlab.org/

Genes (284):
ABCA4, ABCA7, ADGRE2, ADORA1, AIF1, AIF1L, AKT2, ANK1, ANTXR1, APC, APC2, AQP1, ARF6, ARHGEF2, ARHGEF4, ARL13B, ARL6, ARPC1A, ARPC2, ATF4, ATP2B1, ATP6V0A4, ATP7A, ATP8B1, B4GALT1,
BBS1, BBS2, BBS4, BBS5, BBS7, BBS9, BMX, C2CD5, CA4, CA9, CASK, CD36, CDHR1, CDHR2, CDHR5, CDKL5, CFL1, CIB1, CLASP2, CLTB, CLTRN, CNGA1, CNGA2, CNGA3, CNGA4,
CNGB1, CNTNAP2, CSPG4, CTNNB1, CUBN, CYBRD1, CYS1, DDN, DHRS3, DIAPH1, DLC1, DLG1, DMD, DMTN, DNM2, DPEP1, DPP4, DRD1, DRD2, DRD5, EEF1A1, EHD1, EHD3, EPB41L3, EPB41L5,
EPHA2, EPS15, EPS8, EPS8L1, EPS8L2, EVC, EVC2, EZR, FAP, FERMT1, FERMT2, FGD2, FGD5, FGR, FOLR1, FSCN1, FZD9, GABARAPL1, GABRG2, GAP43, GNA12, GNA13, GNAT1, GNAT2, GNB1,
GNGT1, GPER1, GPI, GPR161, GRIA1, GRK1, GRK4, GRK7, GUCA1A, GUCA1B, GUCA1C, GUCY2D, GUCY2F, HHIP, HIP1R, HPCA, HSP90AA1, HSP90AB1, IFIT5, INPP5K, ITGA3, ITGA8, ITGAV, ITGB1, ITGB3,
ITLN1, KANK1, KCNA2, KCNC1, KCNC2, KCNC3, KCNH1, KCNJ11, KCNK1, KIRREL1, KSR1, LAMP5, LCP1, LRP2, MACF1, MAPK8IP3, MAPRE1, MSN, MUC20, MYO10, MYO1C, MYO1D, MYO6, NAPEPLD, NCKAP1,
NDRG4, NF2, NHERF1, NME1, NOX1, NPC1L1, NRG1, OPN1LW, OPN1MW2, OPN1SW, OPRD1, OPRM1, PACSIN1, PACSIN2, PAK1, PALM, PCDHB8, PDE4A, PDE6A, PDE6B, PDE6G, PDE9A, PDPN, PDXP, PDZK1,
PEMT, PEX19, PHLPP2, PIEZO1, PIP5K1A, PIP5K1C, PKD1, PKD1L1, PKD2, PKD2L1, PLA2G4F, PLAUR, PLEK, PLEK2, PLEKHA1, PLEKHO1, PODXL, POPDC1, PROM1, PROM2, PTCH1, PTH1R, PTPRJ, RAB25, RAB35,
RAC1, RASGRP2, RGS9, RHO, RIGI, RIPOR2, ROBO2, ROM1, RPS3, S100P, SCARB1, SCIMP, SCNN1A, SEPTIN2, SGCE, SH3YL1, SHANK2, SHANK3, SHISA9, SHPK, SLC11A2, SLC17A3, SLC1A2, SLC22A12, SLC22A5,
SLC26A3, SLC26A4, SLC26A6, SLC27A4, SLC34A1, SLC34A2, SLC34A3, SLC39A6, SLC3A1, SLC46A1, SLC5A1, SLC5A6, SLC6A14, SLC6A18, SLC6A19, SLC75A1, SLC7A9, SLC9A3, SMO, SNAP29, SNTG1, SPATA13, SPRY2, SPRY4, SPTBN1,
SPTBN5, SRC, SSTR3, SYNE2, TACR3, TAS2R4, TAS2R43, TAS2R46, TBC1D10C, TCTN2, TCTN3, TESC, THEM4, TIAM1, TIRAP, TLN1, TMEM17, TMEM231, TMEM67, TPM1, TRPM6, TRPV1, TRPV4, TSPEAR, TTC8,
TTYH1, TWF1, UMOD, UNC5A, USH2A, UTRN, VASP, WLS, WWC1

Set: Cell projection membrane
